Intrahepatic biliary dysgenesis
Homo sapiens, Human Phenotype Ontology gene annotations

Identifier: HP:0001401
Parent terms: is a Abnormal intrahepatic bile duct morphology

Genes with this phenotype in their diseases (3):
- PEX1 (peroxisomal biogenesis factor 1): peroxisome biogenesis disorder 1A (Zellweger) (OMIM:214100)
- PEX2 (peroxisomal biogenesis factor 2): peroxisome biogenesis disorder 5A (Zellweger) (OMIM:614866)
- PEX5 (peroxisomal biogenesis factor 5): peroxisome biogenesis disorder 2A (Zellweger) (OMIM:214110)
